# miR-381-3p

Organism: Homo sapiens
Source: TargetScan Human 7.2
Method: predicted from conserved seed matches in 3' UTRs; 8mer sites are usually the strongest, then 7mer-m8 and 7mer-A1

Predicted targets whose best site is 7mer-a1 (374):
CYFIP1, CNBP, NASP, TCERG1, MTCL3, ZNF384, IREB2, SLC8A1, PURB, RELCH, MAP3K2, PPP1R10, TM7SF3, CRISPLD1, MGA, FSCN1, HECTD1, CYP7B1, MAFG, TGFB3, HIPK2, DENND2B, AGFG1, SLITRK3, USP46,
WASF3, BMPR1A, TMEM259, SPRY4, BAZ1B, HACE1, TMEM170B, LIPG, TASOR, CPNE2, BNC1, ELF2, LYSMD3, COL13A1, SIK2, CLOCK, SGTB, HMGN2, HMGB2, CLDN1, GDAP2, STOX2, DNALI1, XPR1, EIF4A1,
WDR91, RNF24, MAN1A2, MTF1, ABI3BP, PHACTR4, AFF4, AP1AR, CFTR, PALS2, HHIP, SPINDOC, DENND2C, GABRB3, ST6GALNAC3, PRPF8, BHLHE40, FA2H, RNF34, SPRY1, PDE1C, RORB, DLL4, CDYL2, APC,
PIP4K2B, SORL1, ELK4, RASGEF1A, RAB6B, EPHB4, MXI1, TNS3, UNC119B, ITM2B, RPRD1B, LHX5, RSF1, PDCL, PI15, ZMYM4, TMEM68, MMP24, CRACD, AKAP12, VCL, MYCBP, PPP1CB, ROCK1, PPIL4,
KCNJ3, VAPA, CBX8, SIRPA, SP8, AFF3, EML5, AKNA, BCLAF3, F3, RCAN2, PIK3C3, CASD1, VLDLR, PFKFB3, PTMS, TM4SF4, RBFOX2, CORO1C, HNRNPA1, BMPER, HAT1, PPP2R2C, PDE10A, SMO,
PIWIL2, HSDL2, NFAT5, DGKH, CLSPN, APBA1, ZNF292, GRHL1, IMPACT, SDC2, PLXNA4, ERBB4, CMTM4, CECR2, VCAN, EXO1, YY1, USF3, BDNF, RFX1, RNF149, TMEM184C, STK24, ADAMTSL3, IER5,
GMEB1, KMT2E, UBE2B, DEK, REL, RPRD1A, PCNP, LRRC58, MAML2, TTBK2, RNF216, ITGA6, FLJ27365, GRIN3A, DKK3, RFFL, SP2, DCLK3, STK40, MYCBP2, TCF3, KCNQ3, SNX9, EXT1, FAT3,
MSRB3, STYX, TMEM39A, CNNM4, CREBZF, TIAL1, SRSF9, SLC30A4, NUP35, RAB11B, THBS1, HACD2, BCL2L11, SLC25A16, EEA1, CUL3, PPP1R3F, ZBTB39, ZBTB16, CBL, MNX1, MARCHF6, TPD52, ZMYM6, GRAMD4,
CREB1, SCX, PPM1A, FNBP4, RAP1A, MARCHF1, ITM2C, NUDT11, MMAB, SPRY3, NFASC, MFN1, TWIST1, NR2C2, APP, NFYB, KCTD12, HIC1, KIN, RNF152, GRHL3, TSC22D2, ERF, VMA21, DDR2,
CDC73, DLGAP2, KDM7A, TBC1D4, NRP2, FAM199X, KLF7, RNF217, SLC34A2, ZNF652, NBEAL1, GOLGA2, ENSG00000267618, THRB, SBF2, ST6GAL2, KDM2B, UBE2F, NSD1, MARCKS, ASF1B, GIN1, PSD3, CUX2, SMOC1,
ZFYVE21, LMO3, SCAMP1, ZC3H4, PTCHD3, ZBTB49, FRS2, SRSF10, FOSL2, CCNA2, CCNY, GLS, QTMAN, HIP1, GRIN2B, HCN4, KIAA0408, SAMD12, VAV3, OTUD3, GPR37, FRMD4B, ARHGAP44, PATL1, DDHD1,
ARHGAP20, AMER2, FBXL3, PSD2, TAFA5, RNF11, XKR7, NOTCH3, ELOVL2, KLF10, ZBTB14, MN1, BAMBI, LRRC1, SYVN1, SMARCA5, NKX2-8, ATAD5, SLK, SRSF1, TFAP2B, CADM1, CREBBP, CSTF2, ARIH1,
PPP1R2, MED6, ETS2, PPM1L, WWC1, ZNF236, NUDT4, SLC7A1, EMP2, SELENOK, TVP23B, SLC4A4, UBE2W, SLC18A2, PRICKLE2, DR1, LEPROTL1, PPP2R2D, CTU2, SP1, RRP15, KIF3A, DOCK11, CHD1, SLC44A1,
HMGB1, CNKSR3, SYF2, SLC4A5, CTBP2, MCL1, CILK1, HCFC2, TSC22D1, HMGCR, HOXC8, RAB10, UBXN7, HNRNPD, DCBLD2, BMPR2, SLC6A17, LARP4B, BTF3L4, GREB1, FBXO45, NPR3, NCAM2, SLC38A1, MALT1,
CCAR2, DAGLA, KRAS, KCNE4, CRTC3, APPL1, GRK5, GJA9, ANO1, HMGXB4, SPAST, ACTR3, TAF4B, DCAF7, GRIN2A, SYNGR3, PLEKHA6, TRPM7, ID1, GAS1, SETX, RHBDD2, VCAM1, FOXJ3

Predicted targets whose best site is 7mer-m8 (248):
UBE4A, NFATC2, TLN2, SNX29, MID2, BRD4, PKIA, SNX27, UNC5D, ADGRA3, SRGAP2, INSIG2, LIG3, UBE2E2, KDSR, NT5DC4, MED13, CRTC1, NLK, ZBTB38, MAVS, FBXL18, ZDHHC2, PRPF38B, HNRNPL,
FAM184B, RNF114, NKX6-1, GTF2E1, NRF1, FZD3, ARHGAP24, APPBP2, DYRK3, EIF3A, YTHDC1, SLC35F5, PHIP, HNRNPR, MSANTD4, TECTB, SUGT1, NFIA, RAB39B, XIAP, EXOC8, MEIS2, SLC25A53, RAPGEFL1, KIF1B,
SNRK, LIN7C, JADE2, DCUN1D3, COL3A1, DCAF10, PRDM12, PHF2, ARK2N, FAM117A, TRPC4, MBNL1, SLC35A5, EPB41, NECTIN1, USP15, MAGT1, CHD9, RAB11FIP1, RPL35A, CGGBP1, CSRNP3, PPM1D, KPNA3, UBE3A,
RFX3, PPP6C, JAK2, PRMT6, LANCL3, AC012215.1, ANKRD12, RNF111, CXXC4, MXD1, RPL22, MSL2, CADPS2, SOX4, NRXN3, MCC, NDUFAB1, SBNO1, DIO2, ATXN7L1, NUFIP2, GAD1, INSIG1, DGKD, ELOVL7,
NAMPT, GATAD2A, LCOR, KLF16, CDC42BPA, SUV39H2, FOXP2, ETS1, NKRF, ARHGAP35, TAOK1, BCL11B, CLIP3, KANSL1, GPRIN3, ZNF532, PLPP3, LARP1, GLUL, TM4SF1, TRIM26, PDE7B, RALGPS1, RIC1, ORC4,
GABRB1, RC3H1, TEAD1, NHS, WAC, PTBP1, FAM168B, OSBP, TENM1, STX7, AGO3, CLCF1, RNF125, KPNA6, G3BP1, NUP37, CHTOP, ANKHD1, SHANK2, UBXN2B, OSBPL10, CSNK2A1, FKBP5, TXNDC5, LRFN1,
RHOQ, MTMR12, NUCKS1, SEPTIN11, ANKRD50, ZNF592, R3HDM1, KHDRBS1, ACSL3, HCN1, RPS6KA3, HIPK1, KMT5B, CREBRF, MAP4, COL25A1, MEGF9, ICE1, DAG1, GRIA1, LINC01460, ASPHD2, KCNH1, LAMA4, AGPAT3,
ZFAND3, RAP1GDS1, MOSMO, RETREG3, EIF4G2, HSPA13, PNRC1, USP1, PCYOX1, ZBTB20, POU3F3, THUMPD1, ITGB1BP2, ZC3H11A, FAM241A, PDS5A, CBX5, SYT11, SCAI, RAP2C, GPC6, BTG1, ZDHHC23, HEATR5A, CR1,
ESR1, SMIM14, RBM12B, MLLT6, FLRT3, LURAP1L, CLCN5, IL1RAPL1, PCGF3, DLC1, CNOT2, CDC37L1, RBM24, PIK3C2B, SPEN, CTNNA2, HMBOX1, HGF, SP9, SLC25A24, KCTD3, RIMKLB, ABRAXAS1, NACC2, SLC71A2,
SEMA6D, ZMYND11, ST8SIA2, EMSY, KDM5B, ADNP, VSNL1, AZIN1, ZNF740, SH2B3, PHF21A, GNB4, SATB1, BIRC6, DCUN1D1, DHX40, RIT1, POU4F1, C15orf61, CCDC30, PAPOLG, GPC1, CHD4

Predicted targets whose best site is 8mer (210):
AAK1, ABCD3, ACBD5, ACVR2B, ADGRL1, AFF1, ANK3, ANO4, ARAP2, ARHGEF33, ARID4B, ASXL2, ATP2A2, ATP6V0A2, ATRN, BCKDHB, BNC2, BTBD1, BTBD7, CACNA1C, CAND1, CARMIL3, CCND2, CCNK, CEP41,
CEP76, CHD2, CHMP1B, CNOT7, COL11A1, CRK, CWC22, DCAF12, DCC, DDX6, DENND4C, DMTF1, DNAJB14, DPP8, DVL2, EBF1, EIF1, EIF4G3, EML1, EN1, ENSG00000258989, EPB41L1, EPC1, EPS8, FAM107B,
FAM222A, FAXC, FGF1, FGF16, FGF7, FGFR2, FILIP1L, FYN, FYTTD1, GABRG1, GAPVD1, GAS2, GDF11, GFRA1, GNA11, GOLGA1, GOLM1, GPR34, GRM5, GRM8, GTF2A1, GTF2I, HBP1, HOOK3, HOXA10-HOXA9,
HOXA13, HOXA9, HOXD12, ID2, IL15RA, IPO7, IQSEC2, ITCH, JAG2, JPH1, JPH3, KAT6B, KCNE3, KCNH5, KCTD15, KIF11, KLF12, KLF3, KLHL15, LEF1, LRP6, LRRC4, LRRC8B, LZTS2, MAGI1,
MARK1, MATN2, MED13L, MED14, MITF, MMGT1, MTSS1, NBEA, NCKAP1, NCOA2, NEUROD1, NEXMIF, NFIC, NFKBIA, NHLH2, NR3C1, NR5A2, NRXN1, NTN4, ORC2, OSBPL3, PAN3, PARD6B, PBX1, PCDH7,
PCDH8, PCSK2, PDAP1, PDGFC, PDS5B, PEX13, PM20D2, PNN, PPP1R14C, PPP2R5E, PPP4R3B, PRKG1, PRR12, PRRC2A, PSIP1, PTBP3, PTP4A1, R3HDM2, RAB11FIP2, RAB2A, RAB30, RBPJ, RGS17, RNF144A, RNF2,
RNF40, ROCK2, RRAGD, RRAS2, RRN3, RYBP, SALL1, SCAF8, SCARB2, SCIN, SELE, SENP6, SEPHS1, SERTAD4, SFRP2, SGO1, SKIL, SLAIN2, SLC6A8, SLMAP, SOCS5, SORBS1, SOX2, SP5, SPPL3,
SPRED1, SPTSSA, STK38L, STRBP, TAF3, TBC1D15, TENT5A, TET3, TMED7, TMEM168, TP53BP1, TRERF1, TRIM63, TRIO, TUT4, UBN1, UBR1, UBR5, UNC79, USP34, VAMP1, VASH2, VCF2, VCPIP1, VPS29,
WAPL, WEE1, WNT5A, XPO7, ZBTB22, ZFHX3, ZFPM2, ZNF521, ZNF697, ZSWIM4
